# Angina Pectoris

Organism: Homo sapiens
Source: Rat Genome Database disease ontology annotations
Evidence codes: EXP inferred from experiment; IAGP association of genotype and phenotype; IDA direct assay; IEP expression pattern; IMP mutant phenotype

The symptom of paroxysmal pain consequent to MYOCARDIAL ISCHEMIA usually of distinctive character, location and radiation. It is thought to be provoked by a transient stressful situation during which the oxygen requirements of the MYOCARDIUM exceed that supplied by the CORONARY CIRCULATION.

Genes annotated directly (11):
- ABCC6 (ATP binding cassette subfamily C member 6): IAGP from ClinVar; IAGP from ClinVar PMID:10811882; IAGP from ClinVar PMID:10835642; 10 more
- ADRB1 (adrenoceptor beta 1): IMP PMID:11527135
- ADRB2 (adrenoceptor beta 2): IMP PMID:11527135
- AVP (arginine vasopressin): EXP from CTD PMID:11128043
- CPB2 (carboxypeptidase B2): IAGP PMID:12624641
- MIR146A (microRNA 146a): IEP PMID:31866771
- MIR155 (microRNA 155): IEP PMID:31866771
- MIR21 (microRNA 21): IEP PMID:31866771
- PLAU (plasminogen activator, urokinase): EXP from CTD PMID:1730212
- PPBP (pro-platelet basic protein): IEP PMID:17045893
- SPP1 (secreted phosphoprotein 1): IDA PMID:16421174

Further genes annotated to more specific terms (32):
- ITIH4 (inter-alpha-trypsin inhibitor heavy chain 4)
- MMP9 (matrix metallopeptidase 9)
- CRP (C-reactive protein)
- SERPINC1 (serpin family C member 1)
- TNFRSF11B (TNF receptor superfamily member 11b)
- BDNF (brain derived neurotrophic factor)
- TNF (tumor necrosis factor)
- TLR4 (toll like receptor 4)
- ACE (angiotensin I converting enzyme)
- KCNJ8 (potassium inwardly rectifying channel subfamily J member 8)
- SOD3 (superoxide dismutase 3)
- MTHFR (methylenetetrahydrofolate reductase)
- BDKRB1 (bradykinin receptor B1)
- MMP1 (matrix metallopeptidase 1)
- PTEN (phosphatase and tensin homolog)
- ITGAM (integrin subunit alpha M)
- F7 (coagulation factor VII)
- AGT (angiotensinogen)
- HMGCR (3-hydroxy-3-methylglutaryl-CoA reductase)
- AGTR1 (angiotensin II receptor type 1)
- ICAM1 (intercellular adhesion molecule 1)
- CXCL8 (C-X-C motif chemokine ligand 8)
- PAPPA (pappalysin 1)
- ITGA2 (integrin subunit alpha 2)
- SELP (selectin P)
- AKT1 (AKT serine/threonine kinase 1)
- MIR126 (microRNA 126)
- BDKRB2 (bradykinin receptor B2)
- APOA4 (apolipoprotein A4)
- EDN1 (endothelin 1)
- TXN (thioredoxin)
- RBP4 (retinol binding protein 4)

Identifier: DOID:9000483
Synonyms: Angor Pectoris; Stenocardia; Stenocardias
Parent terms: is a Chest Pain; is a Myocardial Ischemia
Child terms with annotated genes: intermediate coronary syndrome (26); Stable Angina (6); Microvascular Angina (4)
